regulation of centrosome duplication (GO:0010824)
Rattus norvegicus, miEAA, GO Annotations indirect mature

microRNAs (6):
rno-miR-138-5p, rno-miR-200a-3p, rno-miR-34a-5p, rno-miR-9a-5p, rno-miR-140-5p, rno-miR-93-5p
